Organism: Homo sapiens
Source: Probes & Drugs

Targets (4):
- CA1 (carbonic anhydrase 1): biochemical pActivity 5.86
- CA12 (carbonic anhydrase 12): biochemical pActivity 7.8
- CA9 (carbonic anhydrase 9): biochemical pActivity 6.66
- FTL (ferritin light chain): biochemical pActivity 4.5

Compound: PD217285
